PFOCR Pathways 2023
Organism: Homo sapiens
Source: Enrichr
Each entry lists genes read from a pathway figure of a published paper.

IL4, CD40, IFNG, CCL3, IL2RG, GIP (PMC3928643 F3)
TGFB1, IFNG, IL12B, IL12A, TLR4 (PMC3928643 F4)
PAICS, ATIC, PFAS, GARS1, ADSL, PPAT, GART (PMC2709066 F1)
LATS2, LATS1, TAFAZZIN, SPHK1, CCN2, LPA, CCN1 (PMC3929107 F1)
XBP1, CNPY2, TRAF2, ATF6, EIF2A, ATF4 (PMC7026265 F1)
RPS6, PTEN, TSC2, TSC1, PDK1 (PMC3929501 F1)
MMP16, PRSS8, GC, RND3, DNMT1, NODAL, EZH2, KLF2 (PMC7160552 F3)
SOX2, CDX2, CDC25A, NANOG, GATA4 (PMC4746415 F2)
TIGAR, SCO2, BAX, ATM, XPC, ATR, MDM2 (PMC5882331 F2)
CAT, RAPGEF2, RAPGEF3, BRAF, ELK1, RAPGEF4 (PMC3932028 F5)
SOCS3, IRS1, RHEB, TSC2, TSC1, MTOR (PMC3932427 F1)
TBX2, CDH5, BMP2, BMP10, MMP2, NRG1 (PMC3932967 F2)
CYP2C9, CYP2B6, CYP2D6, CYP3A4, CYP2C19 (PMC3933348 F1)
STAT3, TSC2, GRB2, PDK1, EGFR (PMC6515203 F5)
MYD88, TLR9, TIRAP, TRAF3, TLR7, CD14, TLR5, TLR4 (PMC3934928 F2)
CRKL, SRC, MMP1, CXCR4, STAT3, MMP3, NEDD9, MMP1A (PMC3935732 F4)
MYC, PTEN, MTOR, EGFR, IGF1R (PMC4671322 F1)
EDA, ACE, SDHD, GALM, SDHB, MAEA, SDHA (PMC3936743 F7)
CAD, APAF1, BAD, BDNF, BAX, BID (PMC3936782 F2)
MYD88, STAT1, IL27, STAT2, NOD2, TLR7, IFNAR1, IFNAR2 (PMC6299256 F3)
G6PD, PKLR, MPC2, G6PDX, ATP5IF1, TP53, SLC1A5, GLS (PMC6831489 F5)
SRC, RELN, VWF, FN1, DOCK1 (PMC3938550 F5)
IRS1, RHEB, IRS2, TSC2, ULK1, TSC1, GRB10 (PMC3938851 F1)
EPO, IL6, PIM1, STAM, CBL (PMC3939323 F3)
STAT1, STAT2, IRF9, TYK2, JAK1 (PMC3940258 F5)
ELOVL2, SCD, ELOVL5, ELOVL6, FASN, FADS2, FADS1 (PMC3940310 F2)
ELOVL2, PPARA, ELOVL5, FASN, RICTOR, PCK1, FADS2, FADS1 (PMC3940310 F4)
RYK, APC, WIF1, LRP6, LRP5, ROR2, NLK (PMC3940357 F1)
RASA1, PHB1, SHC1, GRB2, RAF1 (PMC3941591 F5)
PPP3CA, PPP3CB, PPP3R2, TUBA1B, TUBB3, TUBB1, TUBB2A, TUBA1A (PMC3941921 F5)
RELA, XIAP, TRADD, TRAF1, FADD, TNF, TRAF2 (PMC3087899 F6)
CD2AP, SRC, SH3BP1, CASP1, EGFR, VAV2, CDC42 (PMC3942330 F5)
SRC, ARFRP1, GBF1, ARF1, CDH1, ARF6 (PMC3942330 F8)
FES, PC, FUT8, FER, CAT, NACA, PCX (PMC7247011 F3)
SMAD3, SMAD2, IFNG, TNF, KLF4 (PMC3943178 F3)
SRC, KIT, GAB2, MTOR, STAT5A, JAK2 (PMC3943304 F6)
CD4, TRIM5, CXCR4, CCR5, ICAM1, TRIM12C, SAMHD1 (PMC3943663 F1)
TBC1D1, TBC1D4, IRS1, UBL3, AKT2 (PMC3943767 F3)
RHEB, AKT2, PTEN, RICTOR, PDK1, SGK1 (PMC3502657 F1)
MVK, EBP, NSDHL, DHCR7, TM7SF2 (PMC3943829 F1)
